Organism: Homo sapiens
Source: Enrichr library Jensen COMPARTMENTS
Set type: proteins located in a subcellular compartment
Resource: http://compartments.jensenlab.org/

Genes (13):
- MYH3 (myosin heavy chain 3)
- CS (citrate synthase)
- ACSS2 (acyl-CoA synthetase short chain family member 2)
- PPY (pancreatic polypeptide)
- SAMHD1 (SAM and HD domain containing deoxynucleoside triphosphate triphosphohydrolase 1)
- SHBG (sex hormone binding globulin)
- YIPF2 (Yip1 domain family member 2)
- CBS (cystathionine beta-synthase)
- CHAT (choline O-acetyltransferase)
- FAHD1 (FAH domain containing oxaloacetate decarboxylase 1)
- DECR1 (2,4-dienoyl-CoA reductase 1)
- ACLY (ATP citrate lyase)
- ACSS1 (acyl-CoA synthetase short chain family member 1)

Gene set: Citrate lyase complex
